asbestosis
Xenopus tropicalis, Alliance of Genome Resources disease annotations

A pneumoconiosis caused by inhalation and retention of asbestos fibers.

Identifier: DOID:10320
Synonyms: Asbestoses; Idiopathic Interstitial Pneumonitis - from Asbestos Exposure; Pulmonary Fibrosis - from Asbestos Exposure
Parent terms: is a pneumoconiosis
Evidence codes: IEA electronic annotation

Associated genes (5):
- ephx1 (epoxide hydrolase 1, microsomal (xenobiotic)): implicated via orthology, IEA based on EPHX1 (Hsa)
- gstm1 (glutathione S-transferase mu 1): implicated via orthology, IEA based on GSTM1 (Hsa)
- LOC105946059 (epoxide hydrolase 1): implicated via orthology, IEA based on EPHX1 (Hsa)
- nos2 (nitric oxide synthase 2): marker via orthology, IEA based on Nos2 (Rno)
- tnc (tenascin C): marker via orthology, IEA based on TNC (Hsa)
